peroxisome fission
Homo sapiens, Harmonizome dataset GO Biological Process Annotations 2023

The division of a mature peroxisome within a cell to form two or more separate peroxisome compartments. (Gene Ontology, GO_0016559)

Link: http://amigo.geneontology.org/amigo/term/GO_0016559
Set type: biological process
Association: gene-biological process associations from curated gene annotations
Measurement: association by literature curation

Genes (9):
PEX19, PEX11G, PEX11B, FIS1, MFF, DNM1L, SEC16B, PEX11A, ACOT8
